KCNK1 (Homo sapiens): relations recorded in curated interaction databases

KCNK1 interacts with ABCB10 (BioGRID) [PMID 33961781]; ACP2 (BioGRID) [PMID 33961781]; ACSL4 (BioGRID) [PMID 33961781]; AQP6 (IntAct/BioGRID) [PMID 32296183]; ARL6IP5 (BioGRID) [PMID 33961781]; ATP2C1 (BioGRID) [PMID 33961781]; CBL (BioGRID) [PMID 36470425]; CDIPT (IntAct/BioGRID) [PMID 32296183]; CMTM6 (BioGRID) [PMID 33961781]; COQ8B (BioGRID) [PMID 33961781]; COX15 (BioGRID) [PMID 33961781]; CPT1A (BioGRID) [PMID 33961781]; CREB3 (IntAct/BioGRID) [PMID 21516116, 31515488]; CREB3L1 (IntAct/BioGRID) [PMID 32296183]; DERL2 (BioGRID) [PMID 33961781]; DHCR24 (BioGRID) [PMID 33961781]; DHRS7B (BioGRID) [PMID 33961781]; EI24 (BioGRID) [PMID 33961781]; ELAVL1 (BioGRID) [PMID 19322201]; ERGIC3 (IntAct/BioGRID) [PMID 32296183]; ERMP1 (BioGRID) [PMID 33961781]; EXTL2 (BioGRID) [PMID 33961781]; GLB1L2 (BioGRID) [PMID 33961781]; GPAT3 (BioGRID) [PMID 33961781]; GPAT4 (BioGRID) [PMID 33961781].
KCNK1 interacts with HSPA13 (BioGRID) [PMID 33961781]; IGSF3 (BioGRID) [PMID 33961781]; ITGB4 (IntAct) [PMID 31585087]; KIAA2013 (BioGRID) [PMID 33961781]; KRTAP10-3 (BioGRID) [PMID 25416956]; LEMD2 (BioGRID) [PMID 33961781]; LEMD3 (BioGRID) [PMID 33961781]; LMNA (BioGRID) [PMID 24623722]; LPCAT3 (BioGRID) [PMID 33961781]; LPGAT1 (BioGRID) [PMID 33961781]; MAOB (BioGRID) [PMID 33961781]; MCU (BioGRID) [PMID 33961781]; MPDU1 (BioGRID) [PMID 33961781]; MT-ND1 (BioGRID) [PMID 33961781]; NCLN (BioGRID) [PMID 33961781]; NDUFA13 (BioGRID) [PMID 33961781]; PDGFRB (IntAct) [PMID 31585087]; PGAP4 (BioGRID) [PMID 33961781]; PIEZO1 (BioGRID) [PMID 33961781]; POMGNT1 (BioGRID) [PMID 33961781]; PTDSS2 (BioGRID) [PMID 33961781]; PTPRN (BioGRID) [PMID 33961781]; RAB18 (BioGRID) [PMID 33961781]; RASA1 (IntAct) [PMID 31585087]; RER1 (BioGRID) [PMID 33961781].
KCNK1 interacts with RMDN3 (BioGRID) [PMID 33961781]; SCAMP3 (BioGRID) [PMID 33961781]; SEC63 (BioGRID) [PMID 33961781]; SENP1 (BIND/HPRD) [PMID 15820677]; SFXN3 (BioGRID) [PMID 33961781]; SIGMAR1 (BioGRID) [PMID 33961781]; SLC25A4 (BioGRID) [PMID 33961781]; SLC4A2 (BioGRID) [PMID 33961781]; SRPRA (BioGRID) [PMID 33961781]; STOM (IntAct/BioGRID) [PMID 32296183]; SUMO1 (IntAct/DIP) [PMID 20498050]; SYNJ2BP (BioGRID) [PMID 33961781]; TCIRG1 (IntAct/BioGRID) [PMID 21988832]; TM9SF4 (BioGRID) [PMID 33961781]; TMED1 (BioGRID) [PMID 33961781]; TMED4 (BioGRID) [PMID 33961781]; TMEM126A (BioGRID) [PMID 33961781]; TMEM139 (IntAct/BioGRID) [PMID 32296183]; TMEM14B (IntAct/BioGRID) [PMID 32296183]; TMEM223 (BioGRID) [PMID 33961781]; TMEM63B (BioGRID) [PMID 33961781]; TMEM87A (BioGRID) [PMID 33961781]; TRIM67 (BioGRID) [PMID 36215168]; UBE2I (BIND/IntAct/DIP/HPRD) [PMID 15820677, 20498050]; UNC93B1 (BioGRID) [PMID 33961781].
KCNK1 interacts with VAV1 (IntAct) [PMID 31585087]; VKORC1L1 (BioGRID) [PMID 33961781]; YIPF3 (BioGRID) [PMID 33961781]; YME1L1 (BioGRID) [PMID 33961781].